LYMPH NODE
Homo sapiens, Enrichr library TISSUES Experimental 2025

Set type: genes or proteins expressed in a tissue or cell type
Resource: https://tissues.jensenlab.org/Search

Genes (1712):
A2M AAAS AAGAB ABCG1 ABCG8 ABHD17A ABI1 ABI3 ABR ABRACL ABT1 ACAA1 ACKR1 ACO2 ACOT7 ACOT9 ACSBG1 ACTL6A ACTR10 ACTR2 ACTR8 ADAD1 ADAM10 ADAM21 ADAMTS10
ADAMTS20 ADCY7 ADD3 ADGRF4 ADIPOR1 ADORA2A ADRM1 AFG3L2 AFMID AGPAT1 AGTRAP AICDA AK3 AKAP17A AKIRIN2 AKNA AKT2 ALDH2 ALDH7A1 ALKBH2 ALKBH5 ALKBH6 ALOX5AP ALYREF AMFR
AMZ1 ANGEL2 ANKFY1 ANKH ANKLE2 ANKRD13D ANKRD29 ANKRD30A ANKRD33B ANKS1B ANP32A ANP32B ANTXR2 ANXA11 ANXA5 AOC1 AOC2 AP1G1 AP1M1 AP2S1 AP3D1 AP3S1 APBB1 APBB3 APH1A
APMAP APOBEC3C APOC1 APOD APP ARAF ARCN1 ARF3 ARF4 ARF5 ARFGAP3 ARHGAP24 ARHGAP25 ARHGAP5 ARHGEF18 ARID4A ARL2 ARL4A ARL4C ARL6IP1 ARL6IP6 ARMC8 ARPC3 ARPC4-TTLL3 ARPC5
ARPC5L ARRB1 ARRB2 ARRDC3 ARV1 ASF1A ASF1B ATF4 ATG16L1 ATG16L2 ATG4B ATIC ATL2 ATN1 ATP11C ATP2A2 ATP2A3 ATP5F1A ATP5F1E ATP5IF1 ATP5MC1 ATP5MC2 ATP5MC3 ATP5ME ATP5MF
ATP5MK ATP5PD ATP5PF ATP6V0A2 ATP6V0B ATP6V0C ATP6V0E1 ATP6V1A ATP7B ATP8B2 ATRAID ATXN7L3 B4GAT1 BABAM1 BACE2 BACH2 BARHL1 BATF BCLAF1 BFAR BGN BHLHA9 BICDL1 BICDL2 BIRC7
BLCAP BLOC1S2 BLOC1S6 BLTP2 BOD1 BRD2 BSCL2 BST2 BTBD8 BTG1 BTG2 BTLA BTN2A1 BUD13 BZW2 C1GALT1C1 C1QB CA14 CACNA1E CALHM3 CALM2 CAMK2N2 CAMTA2 CANX CAPN10
CAPN2 CAPRIN1 CAPZA2 CAPZB CARD16 CARTPT CBFB CBLL1 CCAR1 CCDC107 CCDC124 CCDC14 CCDC167 CCDC32 CCDC42 CCDC50 CCDC66 CCDC87 CCDC88C CCL19 CCL24 CCL3 CCL4 CCL5 CCNA2
CCNC CCNDBP1 CCNK CCR6 CCS CCT5 CCT7 CD2 CD207 CD247 CD28 CD36 CD37 CD38 CD3D CD3E CD5 CD52 CD53 CD58 CD6 CD79A CD84 CD8A CD8B
CD96 CDC42SE1 CDCA5 CDCA7 CDH19 CDHR4 CDK1 CDK13 CDK16 CDK17 CDK2AP1 CEBPZOS CELF1 CELF2 CELSR2 CENATAC CENPT CEP120 CEP250 CEP63 CERKL CERS4 CETP CFAP299 CFAP45
CFP CHCHD2 CHD4 CHEK1 CHFR CHI3L1 CHMP5 CHODL CHRAC1 CHRDL2 CIAO2A CIB1 CIITA CIMAP1B CINP CIRBP CKS2 CLEC17A CLEC1B CLIC1 CLINT1 CLN5 CLN6 CLPTM1 CLSTN3
CLU CMA1 CMC1 CMIP CMTM2 CMTR2 CNBP CNOT11 CNOT3 CNOT6L CNOT7 CNTF CNTN6 CNTROB COA5 COL20A1 COL25A1 COL3A1 COL6A3 COLEC10 COMMD5 COMMD6 COPA COPG2 COPS5
COQ10A COQ4 COQ8A CORO1A CORO1C COTL1 COX16 COX20 COX4I1 COX5A COX5B COX6B1 COX6C COX7A2 COX7A2L COX7B COXFA4 CPM CPNE3 CPNE5 CPNE7 CPSF1 CPSF4 CR2 CREBZF
CREG1 CRELD1 CRELD2 CREM CRIP2 CRK CRLF3 CRLS1 CRYBA2 CS CSDC2 CSF1 CSNK1G2 CSNK2B CSRNP3 CST7 CSTF1 CSTF2T CT83 CTC1 CTDSP2 CTLA4 CTSH CTSV CTSW
CUL9 CUTA CUX2 CWC25 CXCL13 CXCR4 CXCR6 CYB561D2 CYBA CYBB CYP39A1 CYTH4 CYTIP DAD1 DAPL1 DAZAP2 DBNL DCAF15 DCAF8L1 DCC DCK DCN DCPS DDAH2 DDIT3
DDO DDX17 DDX39A DDX54 DEDD DEFB121 DEK DENND1C DENND3 DENND4A DENND4B DENND5A DEPDC7 DERL3 DGAT1 DHRS9 DHX15 DHX16 DHX9 DIP2A DIS3L2 DISP2 DLGAP5 DNAH10 DNAJB2
DNASE2 DNMT1 DOCK2 DOK3 DPH5 DPH6 DPPA2 DPYSL3 DRAM2 DRAXIN DTX1 DTX3 DUOXA1 DUSP2 DYNLL1 DYNLL2 DYNLT1 DYRK2 DZIP1L E2F4 E2F5 EDA EEF1D EEF2 EFCAB10
EFCAB6 EFHD2 EHMT1 EIF1 EIF1B EIF2A EIF2S2 EIF2S3B EIF3CL EIF3E EIF3G EIF3J EIF3L EIF4A2 ELK4 ELL3 ELOB ELOVL5 ELP6 EMB EMC4 EMC9 EML3 EMP1 EMP3
ENO1 ENSA EPB41 EPC1 ERICH1 ERLN ERP29 ERRFI1 ESD ESRP2 ESYT1 ETFB ETNK1 ETS1 EVI2A EVI2B EVL EWSR1 EXT2 EYA2 F13A1 F8A3 FAABTP FABP4 FAM133A
FAM163A FAM177A1 FAM186A FAM20A FAM76B FANCA FANCD2 FASTKD2 FAXC FBL FBLN5 FBXL5 FBXO11 FBXO25 FBXO3 FBXO38 FBXO9 FBXW5 FCAMR FCER1G FCER2 FCGR1A FCHSD1 FCRLA FDFT1
FERMT3 FGD2 FGF18 FGF7 FGF9 FGL2 FHL2 FIGN FILIP1L FITM1 FKBP1C FLOT1 FMO1 FNBP1 FNDC4 FOS FOXN2 FSIP2 FSTL4 FTL FUNDC2 FUS FXYD5 FYN FYTTD1
GABARAP GABARAPL2 GABPB1 GALM GALNT8 GAREM2 GARIN1B GART GAS6 GATA4 GCC2 GCDH GEMIN7 GFM1 GHITM GIMAP1 GLI2 GLIS1 GLRX5 GLYAT GLYR1 GNAI2 GNAI3 GNB1 GNB2
GNB5 GNG10 GNGT2 GNPAT GON4L GORASP1 GOT1L1 GPAA1 GPATCH4 GPR108 GPR139 GPR161 GPR171 GPRIN1 GPS2 GPX3 GPX4 GRAPL GRB2 GRIA1 GRM5 GSC2 GSTO1 GTF2A2 GTF2H2
GTF2H2C GTF2I GTF3C5 GZMB GZMK H1-1 H2AC12 H2AZ2 H3-3B H3-4 H3C13 H3C7 HACD3 HACL2 HAL HARS1 HAUS7 HAUS8 HBB HCK HCLS1 HDAC2 HDAC9 HDDC3 HDGF
HDGFL2 HDX HERPUD2 HEXB HEY2 HHIP HIC1 HIF1A HIGD1A HINFP HIP1R HLA-C HLA-DMA HLA-DMB HLA-DPA1 HLA-DQA1 HLA-DQA2 HLA-DQB2 HLA-DRA HLA-DRB1 HLA-DRB3 HLA-E HMG20B HMGB1 HMGN4
HMOX1 HNF4G HNRNPA0 HNRNPA2B1 HNRNPA3 HNRNPAB HNRNPC HNRNPD HNRNPH2 HNRNPH3 HNRNPK HNRNPL HNRNPLL HNRNPM HNRNPU HOXA4 HOXB6 HOXB9 HSD17B10 HSD17B11 HSF1 HSH2D HSP90AA1 HSP90AB1 HSPA1A
HSPA1B HSPA9 HSPB1 HYAL2 IAH1 IARS1 ICAM3 IDH3B IER2 IER3 IFI16 IFI27L2 IFI30 IFITM1 IFITM2 IFITM3 IFRD2 IFT25 IFT27 IL10RA IL12RB1 IL1RAPL1 IL1RAPL2 IL27RA IL2RA
IL2RG IL36A IL36R IL36RN ILF2 ILF3 IMP4 IMPDH2 INCENP INO80B INO80E INPP5D INPP5K INTS4 IP6K2 IPCEF1 IQCJ IQGAP1 IRF1 IRF3 IRX6 ISG20 ISLR ISOC2 ITGB2
ITM2C ITSN2 JADE2 JAGN1 JAML JCHAIN JKAMP JMJD8 JPH3 KANK4 KARS1 KCNJ6 KCNQ3 KCTD12 KCTD13 KCTD17 KCTD5 KDELR1 KDM3A KDM4C KHDC3L KHDC4 KHDRBS1 KIAA2013 KIF11
KIF21B KIF2A KIFC1 KLF10 KLF12 KLF17 KLF2 KLF3 KLHL24 KLK6 KMT2A KMT2D KMT2E KPNA2 KPNB1 KRIT1 KRT36 KRT37 KRT40 KRT86 KRTCAP2 KSR1 KTN1 L3HYPDH L3MBTL2
LAIR1 LAMC1 LAMP1 LAMTOR4 LAP3 LASP1 LBR LCK LDAF1 LDHD LENG8 LETMD1 LGI3 LHFPL2 LHFPL6 LHX6 LIFR LIMD2 LIN28A LITAF LIX1L LLPH LMAN1 LNPEP LONRF1
LOXHD1 LOXL1 LPXN LRRC72 LRRC74B LRRFIP1 LSM1 LSM14B LSP1 LUC7L LUM LY96 LYPLA1 LYPLA2 LYSET MAB21L3 MAD2L1BP MAEA MAF1 MAGEA11 MAGED1 MAN1C1 MANBAL MANF MAP1LC3A
MAP4K5 MAP7 MAPK4 MAPKAPK2 MAPKAPK3 MARCHF9 MARCKSL1 MARF1 MAT2B MBD5 MBNL1 MCCD1 MCF2 MCM5 MDFIC MDH1B MDH2 MDK MDM2 MED11 MED14 MED24 MED25 MED30 MEF2B
MEI1 METTL17 METTL23 MFAP4 MFSD1 MICOS10 MIDEAS MIEN1 MKX MLEC MLLT10 MMP14 MMRN1 MOAP1 MOB2 MOB3A MORC3 MORF4L2 MOV10 MPHOSPH9 MPLKIP MPPE1 MPRIP MRPL21 MRPL3
MRPL32 MRPL35 MRPL4 MRPL43 MRPL55 MRPS18B MRPS21 MRPS22 MRS2 MRTFA MRTO4 MSX2 MT1X MT2A MTA2 MTCH2 MTERF4 MTMR12 MTPN MTUS2 MX1 MXD4 MXRA7 MYADM MYBBP1A
MYD88 MYL12B MYL6 MYL6B MYO18B MYO1G MYOG MZT1 NAA38 NAA50 NAB1 NABP1 NADK NAGK NAGLU NCAPH2 NCOA4 NCOA5 NCSTN NDC1 NDC80 NDEL1 NDUFA1 NDUFA11 NDUFA13
NDUFAF4 NDUFAF6 NDUFAF8 NDUFB10 NDUFB5 NDUFB6 NDUFB9 NDUFC1 NDUFC2 NDUFS2 NDUFS6 NDUFV1 NEK6 NELFCD NENF NEUROG2 NFATC1 NFE2L2 NFE2L3 NFKBID NFKBIZ NFX1 NGRN NHERF2 NHP2
NINJ1 NIP7 NLK NLRP7 NMD3 NME2 NME3 NMNAT2 NOB1 NOBOX NONO NOP16 NOP56 NPAT NPM1 NPS NPTN NR1H2 NR2C1 NR4A1 NRDC NRIP3 NSA2 NSD1 NSMCE2
NSMF NT5DC1 NT5DC2 NUCKS1 NUDC NUDT5 NUGGC NUP160 NUP188 NUP210L NUP214 NUP98 NUS1 NUSAP1 NXF1 NXNL2 NXPE3 NXPH1 OAZ2 OAZ3 OLA1 OMA1 OR2D3 OR2K2 OR6P1
ORAI1 ORMDL1 ORMDL3 OSBPL10 OSBPL3 OSGEP OSTC OXLD1 P2RY10 PABIR2 PABPC1 PABPC1L PABPN1L PACSIN2 PAQR5 PARP15 PARP9 PATL1 PATL2 PBDC1 PCBD1 PCDH7 PCDHAC2 PCDHB11 PCDHB12
PCDHB5 PCDHB7 PCDHB8 PCED1A PCGF5 PCLAF PCNP PCNX3 PCOLCE PCSK4 PCSK7 PDCD1 PDCD6IP PDCD7 PDE3B PDE6G PDLIM7 PDRG1 PDS5B PDXDC1 PDZD9 PDZRN4 PEBP1 PEX19 PFAS
PFKL PFN1 PGAP2 PHACTR3 PHAX PHB1 PHF14 PHF19 PHF23 PI4K2B PIAS3 PIGS PIK3R5 PIP4K2A PITPNB PITX1 PKM PLA2G3 PLA2G7 PLAAT4 PLAC8 PLCB2 PLEKHJ1 PLEKHO1 PLIN4
PLP2 PLSCR5 PLXNA3 PMM1 PMP22 PNISR PNPLA2 PNPLA8 PNRC1 POLD2 POLE4 POLI POLL POLM POLR2B POLR2D POLR2E POLR2I POLR2J3 POLR2L POLRMT POMT1 POU2AF1 PPBP PPEF1
PPIL1 PPIL2 PPP1CC PPP1R11 PPP1R12C PPP1R15B PPP1R35 PPP1R3E PPP1R9B PPP4R1 PPP6R1 PPT1 PRAM1 PRDX1 PREB PRKACG PROKR1 PRR13 PRR15L PRRX1 PSMA3 PSMB1 PSMB10 PSMB3 PSMB8
PSMB9 PSMC2 PSMD14 PSMD2 PSMD9 PSME1 PSME2 PSME3 PTBP1 PTDSS1 PTGR3 PTMS PTP4A2 PTPN6 PTPRC PTPRCAP PURG PWP2 PYGB QRICH1 QRSL1 QTRT1 R3HDM4 RAB20 RAB24
RAB30 RAB37 RAB43 RAB4B RAB5IF RAB8A RAB8B RABGAP1L RAD21 RAD51C RAD9A RAET1E RAI14 RALGAPB RAMP2 RAN RAP1A RAP1B RAPGEF5 RARA RASA3 RASGRP3 RASL11A RASSF2 RBBP7
RBIS RBM14-RBM4 RBM17 RBM5 RBP5 RC3H2 RCAN3 RCC2 RCSD1 RFT1 RFWD3 RFX5 RGS1 RGS16 RGS2 RHBDD1 RHOB RHOBTB2 RHOC RIBC1 RIMKLB RING1 RMC1 RMND5B RMP64
RNASE6 RNASEH2B RNASEK RNF166 RNF182 RNF185 RNF19B RNF213 RNF220 RNF4 RNF41 RNF43 RNPC3 RNPS1 ROMO1 RPL10A RPL10L RPL14 RPL19 RPL22 RPL22L1 RPL23 RPL26 RPL27 RPL28
RPL29 RPL31 RPL34 RPL35 RPL35A RPL36A RPL36AL RPL37 RPL37A RPL38 RPL39 RPL6 RPL7A RPL7L1 RPLP0 RPLP1 RPP21 RPP25L RPP38 RPRD1B RPS11 RPS12 RPS13 RPS15A RPS18
RPS19 RPS2 RPS20 RPS21 RPS23 RPS25 RPS27L RPS29 RPS4X RPS5 RPS6KA6 RPS8 RPSA RRP7A RSF1 RSPH10B RSPRY1 RSRC2 RSRP1 RTF2 RTL4 RTL8C RTN3 RTP2 RTP3
RUBCN S100A5 S100A8 SAMD1 SAMHD1 SARAF SARS1 SAT2 SAV1 SAXO5 SAXO6 SCAMP2 SCAND3 SCGB2B2 SCIMP SCML4 SCN7A SDAD1 SDF2 SDF4 SDHAF2 SDR39U1 SEC11A SEC13 SEC14L2
SEC22C SEC61G SEL1L3 SELENBP1 SELENOF SELENOH SELENOT SELENOW SELL SEMA4A SENP7 SEPTIN12 SEPTIN8 SEPTIN9 SERBP1 SERF1A SERINC3 SERPINA9 SERPINF1 SERTAD2 SESN3 SET SF3A1 SF3A2 SF3B1
SF3B2 SF3B4 SFI1 SFTPA2 SGCE SGF29 SGPP1 SH2B1 SH2D1A SH3BP5 SH3KBP1 SHISA6 SIN3B SINHCAF SIRPG SKAP1 SKAP2 SKI SKIL SLAIN2 SLAMF1 SLAMF7 SLBP SLC1A3 SLC1A7
SLC22A24 SLC22A3 SLC25A17 SLC25A18 SLC25A19 SLC25A3 SLC25A38 SLC25A40 SLC25A45 SLC25A5 SLC25A6 SLC2A4RG SLC30A2 SLC35A1 SLC35A5 SLC35B2 SLC35E1 SLC35F5 SLC35H1 SLC39A6 SLC39A9 SLC43A3 SLC51B SLC5A6 SLC66A3
SLC71A1 SLC7A7 SLCO1B1 SLCO2B1 SLFN13 SLFN5 SLIRP SLITRK4 SMAD4 SMAP1 SMARCAD1 SMARCD2 SMARCE1 SMG9 SMIM15 SMN2 SMOC1 SMUG1 SMYD3 SNAPC3 SNRPB SNRPB2 SNRPF SNU13 SNURF
SNX12 SNX20 SNX22 SNX8 SORCS1 SPARCL1 SPATA12 SPCS2 SPINK6 SPINT2 SPMIP9 SPOCK1 SPOUT1 SPPL3 SPX SRCAP SRI SRP14 SRP72 SRP9 SRPK1 SRPK3 SRPRA SRPRB SRPX2
SRRM2 SRRM3 SRRM4 SRRT SRSF1 SRSF11 SRSF6 SSH2 SSNA1 SSR1 SSR2 SSR3 ST6GAL1 STAG2 STAT1 STAT6 STK16 STK26 STMN3 STRIP1 STX7 STX8 STYX STYXL1 SUB1
SUCLG1 SULF2 SULT1A1 SUN2 SURF4 SUSD3 SYF2 SYK SYMPK SYPL2 SYT5 SYT6 TAF15 TAF7 TAGLN TAGLN2 TALDO1 TAPBP TATDN2 TAX1BP3 TBC1D10B TBC1D15 TBC1D20 TBC1D9 TBC1D9B
TBCD TBCK TCEA1 TCEA2 TCEAL8 TCF25 TCF7 TCL1A TCN2 TCP11X2 TDP1 TDRD1 TENT2 TENT4A TERB2 TEX10 TEX22 TEX264 TEX35 TFCP2 TGFBI TGFBR2 TGIF1 THRAP3 THSD7B
TIAL1 TIGIT TIMM10B TIMM50 TIMP1 TINAGL1 TIPE2 TIPRL TK1 TKFC TLE5 TLN2 TLR10 TM7SF3 TMBIM1 TMBIM4 TMBIM6 TMC7 TMEFF2 TMEM101 TMEM106B TMEM109 TMEM119 TMEM123 TMEM132C
TMEM138 TMEM147 TMEM14B TMEM14C TMEM167A TMEM167B TMEM175 TMEM176A TMEM179B TMEM203 TMEM214 TMEM216 TMEM219 TMEM233 TMEM243 TMEM256 TMEM273 TMEM35B TMEM50A TMEM52 TMEM59 TMEM87A TMEM9 TMEM94 TMEM9B
TMOD3 TMPRSS11B TMPRSS3 TMSB10 TMX1 TNFRSF13B TNFRSF13C TNFRSF1A TNFRSF25 TNFSF13B TNFSF18 TNFSF8 TNS2 TOB2 TOMM20 TOMM7 TOP2A TOX TP53INP1 TPCN1 TPM2 TPT1 TRA2B TRANK1 TRAP1
TRAPPC1 TRAPPC11 TRAPPC13 TRAPPC6B TRAT1 TRIM52 TRIML2 TRIP10 TRMO TRPC4AP TRPM1 TRPM6 TRPM7 TSC22D1 TSC22D3 TSHZ3 TSNAXIP1 TSPAN13 TSPAN17 TSPAN3 TSPAN31 TSPAN4 TTBK1 TTC32 TTC39C
TTC9C TTLL6 TTYH3 TUFM TXK TXNDC12 TXNDC5 TXNIP TXNL4A TYK2 U2AF1L4 UBA2 UBAC2 UBALD2 UBE2A UBE2D3 UBE2I UBE2J1 UBE2J2 UBE2L5 UBE2L6 UBE2Q1 UBE2T UBE2V1 UBE3C
UBL5 UBXN4 UCN3 UCP3 UFM1 UGGT1 UGP2 UHMK1 UNK UQCR10 UQCRB UQCRC1 UQCRFS1 URI1 USF1 USF2 USO1 USP19 USP28 USP47 USP6NL UTS2B UXS1 VAMP3 VAMP5
VAMP7 VASP VBP1 VCF1 VCP VDAC3 VHL VOPP1 VPS26A VPS33A VPS52 VWA2 VWF WARS1 WBP1 WBP2NL WDR20 WDR27 WDR45 WDR45B WDR6 WDR82 WDR83OS WEE2 WFDC1
WIPI2 WNT3A WNT7B XAB2 XBP1 XK XPNPEP3 XRCC4 XRCC6 YBX1 YIF1A YIF1B YME1L1 YTHDF1 YWHAZ YY2 ZAP70 ZBED11 ZBTB1 ZBTB18 ZC3H15 ZC3H18 ZCCHC17 ZCRB1 ZDHHC12
ZDHHC14 ZFHX4 ZFP36L2 ZFP62 ZFYVE21 ZGRF1 ZMAT1 ZMAT5 ZMIZ1 ZMYND10 ZNF101 ZNF107 ZNF146 ZNF207 ZNF233 ZNF260 ZNF277 ZNF280D ZNF302 ZNF317 ZNF362 ZNF365 ZNF397 ZNF454 ZNF474
ZNF532 ZNF561 ZNF618 ZNF644 ZNF664 ZNF706 ZNF740 ZNF775 ZNF875 ZSCAN20 ZYX ZZEF1
